Kinase: STK40 (serine/threonine kinase 40)
Species: Homo sapiens
Database: KEA3, Cheng.KSIN library
Content: kinase-substrate interactions compiled by Cheng and colleagues

Substrates (9):
- HLCS (holocarboxylase synthetase)
- IRF3 (interferon regulatory factor 3)
- MBNL3 (muscleblind like splicing regulator 3)
- MTA1 (metastasis associated 1)
- NEUROD1 (neuronal differentiation 1)
- PPP1R13L (protein phosphatase 1 regulatory subunit 13 like)
- PSMA6 (proteasome 20S subunit alpha 6)
- RCHY1 (ring finger and CHY zinc finger domain containing 1)
- RFC5 (replication factor C subunit 5)
